# limb dermis

Organism: Mus musculus
Source: Alliance of Genome Resources curated wild-type expression
Aspect: anatomical structure

Genes expressed here (3):
- Adamts10 (ADAM metallopeptidase with thrombospondin type 1 motif 10): (TS28, knock-in reporter) PMID:30201140
- Pomc (pro-opiomelanocortin-alpha): (TS25, immunohistochemistry) PMID:29316344
- Wnt5a (WNT family member 5A): (TS24, RNA in situ) PMID:18245445

Further genes annotated to more specific terms (17):
Crabp1, Fgf10, Matn2, Wif1, Matn1, Col1a1, Hoxa13, Cdon, Wnt11, Rarg, Fzd6, Hspg2, Axin2, Pde8b, Notch1, Dkk1, Prr5l

Identifier: EMAPA:32727
Parent terms: is a dermis; part of limb skin
Child terms with annotated genes: forelimb dermis (12); hindlimb dermis (9)
